# MP:0002416 abnormal proerythroblast morphology

Organism: Mus musculus
Source: Enrichr library MGI Mammalian Phenotype 2017
Set type: genes associated with a phenotype

Genes (28):
Ago2, B4galt1, Col10a1, Cxcl12, Dido1, E2f4, Epor, Exoc6, Fbxo7, Fli1, Gata1, Gja1, Ifng, Il2rg, Irf2bp2, Kit, Kmt2a, Lig4, Lyn, Npm1, Plcg1, Prdx2, Slc4a1, Slc7a1, Smap1,
Spi1, THUMPD3-AS1, Blm
